calcium-dependent activation of synaptic vesicle fusion
Homo sapiens, Gene Ontology annotations

The regulatory process by which increased cytosolic calcium levels lead to the the fusion of synaptic vesicles with the presynaptic active zone membrane by bringing primed synaptic vesicle membrane into contact with membrane presynaptic active zone membrane.

Identifier: GO:0099502
Parent terms: is a positive regulation of synaptic vesicle fusion to presynaptic active zone membrane; part of synaptic vesicle exocytosis
Aspect: biological process
Evidence codes: IBA biological aspect of ancestor; IEA electronic annotation

Genes annotated directly (5):
- DOC2A (double C2 domain alpha): involved in, IBA; IEA
- DOC2B (double C2 domain beta): involved in, IBA; IEA
- STXBP1 (syntaxin binding protein 1): involved in, IEA
- SYT1 (synaptotagmin 1): involved in, IBA; IEA
- SYT9 (synaptotagmin 9): involved in, IEA

Genes annotated directly: involved in, IBA (9):
SYT2, SYT7, SYT11, RPH3AL, SYT8, SYT5, RPH3A, SYT13, SYT4
